pole cell fate determination
Drosophila melanogaster, Gene Ontology annotations

The cell fate determination process in which a cell becomes capable of differentiating autonomously into a pole cell regardless of its environment; upon determination, the cell fate cannot be reversed.

Identifier: GO:0007278
Parent terms: is a cell fate determination; is a developmental process involved in reproduction; part of pole cell development
Aspect: biological process
Evidence codes: IDA direct assay; IGI genetic interaction

Genes annotated directly (4):
- tsl (torso-like): involved in, IGI with gcl PMID:28743001
- tor (torso): involved in, IGI with gcl PMID:28743001; IGI with Cul3 PMID:28743001
- gcl (germ cell-less): involved in, IGI with tor PMID:28743001; IGI with tsl PMID:28743001; IGI with Cul3 PMID:28743001; IDA PMID:7958883
- Cul3 (Cullin 3): involved in, IGI with gcl PMID:28743001
